Organism: Homo sapiens
Source: Enrichr library Virus-Host PPI P-HIPSTer 2020
Set type: human proteins that interact, or are predicted to interact, with a virus or viral protein
Resource: http://phipster.org/

Genes (35):
YWHAB, SRC, YWHAQ, ATM, VARS1, GRB2, FN1, EP300, SFN, TP53, SRPK2, STAT1, YWHAG, RB1, TUBB, DIAPH1, YWHAE, EGFR, B2M, ARRB2, EZR, VCAM1, BRCA1, UBA52, FMNL1,
RBL1, ISG15, FASLG, TRIB3, STAT3, CD8A, YWHAZ, UBB, YWHAH, PFAS

Gene list: Middle East respiratory syndrome-related coronavirus nsp15 protein (gene: orf1ab)
